Gene list: cpne3
Organism: Homo sapiens
Source: Harmonizome dataset GeneRIF Biological Term Annotations
Set type: biological term
Association: gene-biological term associations from literature-supported statements describing functions of genes
Measurement: association by literature curation
copine III. Calcium-dependent membrane-binding proteins may regulate molecular events at the interface of the cell membrane and cytoplasm. This gene encodes a protein which contains two type II C2 domains in the amino-terminus and an A domain-like sequence in the carboxy-terminus. The A domain mediates interactions between integrins and extracellular ligands. [provided by RefSeq, Aug 2008] (NCBI Entrez Gene Database, 8895)

Genes (3):
CDH13, CPNE3, IL16
